Organism: Homo sapiens
Source: Harmonizome dataset COMPARTMENTS Text-mining Protein Localization Evidence Scores
Set type: cellular component
Association: protein-cellular component associations from automated text-mining of biomedical literature
Measurement: association by text-mining

Genes (36):
SUPT5H SUPT4H1 NSMF NELFA SUPT6H RTF1 SSU72 RNGTT POLR2G NKRF POLR2A CHD1 CDK9 NELFB H2BC18 H2BC9 H2BC26 H2BC5 H2BC4 H2BC7 H2BC1 JAG2 H3-7 H3-3B H3-3A
LEO1 SSRP1 LMO2 CDK7 SETD2 SRRM1 GATA2 USF1 NELFCD AICDA CCNT1

Set: dsif complex
A heterodimeric protein complex formed of Spt4 and Spt5 proteins which is expressed in eukaryotes from yeast to man. DSIF is an inhibitory elongation factor that promotes RNA polymerase II transcriptional pausing, but can also stimulate transcriptional elongation under certain conditions, and may play a role in RNA processing via its physical association with mRNA capping enzymes. (Gene Ontology, GO_0032044)
